Compound: GDP366
Species: Homo sapiens
Database: Probes & Drugs

Targets (75):
- ABL1 (ABL proto-oncogene 1, non-receptor tyrosine kinase): biochemical pActivity 6.8
- ALK (ALK receptor tyrosine kinase): biochemical pActivity 6.2
- AURKA (aurora kinase A): biochemical pActivity 7.7
- AXL (AXL receptor tyrosine kinase): biochemical pActivity 8.2
- BLK (BLK proto-oncogene, Src family tyrosine kinase): biochemical pActivity 7.1
- BTK (Bruton tyrosine kinase): biochemical pActivity 6.3
- CAMK1 (calcium/calmodulin dependent protein kinase I): biochemical pActivity 5.5
- CAMK2D (calcium/calmodulin dependent protein kinase II delta): biochemical pActivity 5.5
- CAMK2G (calcium/calmodulin dependent protein kinase II gamma): biochemical pActivity 5.8
- CLK2 (CDC like kinase 2): biochemical pActivity 5.2
- CLK4 (CDC like kinase 4): biochemical pActivity 6.9
- CSF1R (colony stimulating factor 1 receptor): biochemical pActivity 8.61
- CSNK1G1 (casein kinase 1 gamma 1): biochemical pActivity 6.0
- CSNK1G2 (casein kinase 1 gamma 2): biochemical pActivity 5.4
- CSNK1G3 (casein kinase 1 gamma 3): biochemical pActivity 5.3
- CYP19A1 (cytochrome P450 family 19 subfamily A member 1): biochemical pActivity 8.52
- DYRK1A (dual specificity tyrosine phosphorylation regulated kinase 1A): biochemical pActivity 5.2
- EPHA2 (EPH receptor A2): biochemical pActivity 7.0
- FER (FER tyrosine kinase): biochemical pActivity 6.0
- FES (FES proto-oncogene, tyrosine kinase): biochemical pActivity 5.8
- FGFR1 (fibroblast growth factor receptor 1): biochemical pActivity 5.38
- FGFR2 (fibroblast growth factor receptor 2): biochemical pActivity 5.38
- FGFR3 (fibroblast growth factor receptor 3): biochemical pActivity 5.38
- FGFR4 (fibroblast growth factor receptor 4): biochemical pActivity 5.38
- FLT1 (fms related receptor tyrosine kinase 1): biochemical pActivity 8.7
- FLT3 (fms related receptor tyrosine kinase 3): biochemical pActivity 8.9
- FLT4 (fms related receptor tyrosine kinase 4): biochemical pActivity 7.89
- FRK (fyn related Src family tyrosine kinase): biochemical pActivity 7.4
- FYN (FYN proto-oncogene, Src family tyrosine kinase): biochemical pActivity 6.6
- HIPK4 (homeodomain interacting protein kinase 4): biochemical pActivity 7.2
- INSR (insulin receptor): biochemical pActivity 5.5
- IRAK1 (interleukin 1 receptor associated kinase 1): biochemical pActivity 5.1
- JAK2 (Janus kinase 2): biochemical pActivity 6.4
- JAK3 (Janus kinase 3): biochemical pActivity 6.2
- KDR (kinase insert domain receptor): biochemical pActivity 8.76; cellular pActivity 8.52
- KIT (KIT proto-oncogene, receptor tyrosine kinase): biochemical pActivity 8.22
- LCK (LCK proto-oncogene, Src family tyrosine kinase): biochemical pActivity 5.75
- LIMK1 (LIM domain kinase 1): biochemical pActivity 5.4
- LYN (LYN proto-oncogene, Src family tyrosine kinase): biochemical pActivity 7.2
- MAP3K20 (mitogen-activated protein kinase kinase kinase 20): biochemical pActivity 5.4
- MAP4K2 (mitogen-activated protein kinase kinase kinase kinase 2): biochemical pActivity 5.6
- MAP4K4 (mitogen-activated protein kinase kinase kinase kinase 4): biochemical pActivity 6.1
- MAP4K5 (mitogen-activated protein kinase kinase kinase kinase 5): biochemical pActivity 7.1
- MAPK13 (mitogen-activated protein kinase 13): biochemical pActivity 5.4
- MAPK9 (mitogen-activated protein kinase 9): biochemical pActivity 6.0
- MARK2 (microtubule affinity regulating kinase 2): biochemical pActivity 5.5
- MARK3 (microtubule affinity regulating kinase 3): biochemical pActivity 5.4
- MATK (megakaryocyte-associated tyrosine kinase): biochemical pActivity 6.1
- MELK (maternal embryonic leucine zipper kinase): biochemical pActivity 6.2
- MET (MET proto-oncogene, receptor tyrosine kinase): biochemical pActivity 6.1
- MINK1 (misshapen like kinase 1): biochemical pActivity 5.1
- MKNK2 (MAPK interacting serine/threonine kinase 2): biochemical pActivity 6.2
- NEK2 (NIMA related kinase 2): biochemical pActivity 6.2
- NTRK1 (neurotrophic receptor tyrosine kinase 1): biochemical pActivity 6.8
- NTRK2 (neurotrophic receptor tyrosine kinase 2): biochemical pActivity 7.2
- NTRK3 (neurotrophic receptor tyrosine kinase 3): biochemical pActivity 8.0
- PDGFRA (platelet derived growth factor receptor alpha): biochemical pActivity 10.1
- PDGFRB (platelet derived growth factor receptor beta): biochemical pActivity 9.9
- PLK2 (polo like kinase 2): biochemical pActivity 7.19
- PLK3 (polo like kinase 3): biochemical pActivity 6.5
- PLK4 (polo like kinase 4): biochemical pActivity 6.8
- PRKD3 (protein kinase D3): biochemical pActivity 5.1
- RET (ret proto-oncogene): biochemical pActivity 8.1
- ROCK1 (Rho associated coiled-coil containing protein kinase 1): biochemical pActivity 6.3
- ROCK2 (Rho associated coiled-coil containing protein kinase 2): biochemical pActivity 7.0
- RPS6KA3 (ribosomal protein S6 kinase A3): biochemical pActivity 6.1
- RPS6KA5 (ribosomal protein S6 kinase A5): biochemical pActivity 6.4
- RPS6KB1 (ribosomal protein S6 kinase B1): biochemical pActivity 7.7
- SLK (STE20 like kinase): biochemical pActivity 7.0
- SRC (SRC proto-oncogene, non-receptor tyrosine kinase): biochemical pActivity 6.5
- STK3 (serine/threonine kinase 3): biochemical pActivity 6.3
- SYK (spleen associated tyrosine kinase): biochemical pActivity 5.9
- TAOK1 (TAO kinase 1): biochemical pActivity 6.3
- TEK (TEK receptor tyrosine kinase): biochemical pActivity 6.14
- TYK2 (tyrosine kinase 2): biochemical pActivity 6.2
